ZNF43 (zinc finger protein 43)
Homo sapiens, ChEA3 tissue library, upper GI

Content: genes co-expressed with the factor in samples of this tissue

Co-expressed genes (300):
KCNMB4, DSCR8, NDST4, C10orf143, SDR16C6P, NPFF, MAGEE2, RP11-674I16.2, IZUMO2, GAPDHP72, RP5-1118D24.2, CNN2P9, MADCAM1, TLK2P1, GGT8P, KRT8P15, CCDC200, CNTN4, RPL28, THAP5, ANP32BP1, PDE11A, SRSF10, RP1-96H9.5, KIRREL2,
TRA2A, RP11-747H12.5, RPL35AP19, ST13P10, RPL23P11, RP3-455J7.3, MTCO3P13, TMEM100, AADACL3, NELFA, RPL32P33, ZNF814, MOG, RP11-324J13.1, LCA5L, ACSM3, GPAT2, MSL1, RP11-140L24.3, RNF4, NKX2-3, FGF7, WAC, ITK, FAM238B,
LOX, ATP5MC2P1, RPL23AP65, RP11-404O13.4, CLUHP3, RPL18, TMEM68, UBXN2A, RPL7P7, RP11-35D5.4, RPS4XP23, WSB1, TMEM89, GAL3ST1, AC073657.1, TTLL3, ANKRD34C, CRISP1, OTP, RPL7P49, RPS17P14, AC000081.2, FAM153A, H3P36, CATSPER2P1,
LRTM2, MRGPRX3, AL136097.1, RPS18, MTMR14, MYO19, NLRP14, RP11-252O18.3, ZSCAN32, FDPSP3, ZNF384, DZIP1, FBXO42, SLCO1C1, HNRNPCL1, CFAP144P1, ZSCAN18, RPL13AP25, RPS27P20, ANKRD30BP1, KRABD4, C19orf25, NIFKP7, AC012671.2, RPL36P16,
APPBP2, NACA2, GPX7, PLCH1, POTEB3, RPS20P24, MTBP, MYBL1, RP11-420H19.3, RP11-407N8.4, AIPL1, RPL10A, ZKSCAN8P1, RIMKLBP2, SPMIP4, HCN1, RP11-722G7.1, RP11-241F15.10, RP11-306I1.1, RPSAP14, TFPT, PID1, CDH12P2, PPIAL4A, RPL5P11,
TMEM161A, BLOC1S5, HSPA12A, C2orf68, DHRS2, RP11-331G2.6, SLC25A16, AC007283.4, HMGB1P4, CCNG2, PLAAT4, MFAP4, LRRC75A, LRRC37A7P, ZNF554, FOXH1, RP3-347M6.1, C11orf98, FCRL1, MDM4, F2RL3, ITIH5, CRYBB3, RPL18AP3, SPICE1,
GNG2, AC023491.2, RPL35P2, CERT1, AAMDC, MAP3K15, RP11-92K2.2, AKR1E2, SERPING1, SLC30A4, GLT8D2, NOSIP, RXFP1, FABP5P2, ZPBP, SIRPB1, TBR1, DSTYK, ZNF415, AC097713.5, ARHGAP24, NCOA1, SLC5A4P1, MCPH1, RP11-709P2.1,
CHST7, RP11-83M16.4, RPL24, IKZF4, ZEB2, PCCB, TRERF1, RP11-253E3.1, HOXA7, RP3-393E18.1, RP11-564A8.4, CACNA1D, SGK3, RP11-270C12.3, GLUD1P2, RP11-355K23B.1, TERB2, RGR, NXF3, DHX57, STIMATE-MUSTN1, ZFP36L1, RORB, LIPT2, DRC10,
P3H3, MDGA2, SLC5A10, CDC42BPA, FAM120B, BCORL1, RP11-254A17.1, RPL23AP96, BTG3P1, AC027612.6, SLC6A15, PRKAR1B, ZNF234, RP3-466I7.1, ZSWIM9, C2orf92, CEACAM22P, NR2F2, RPL14, C1QTNF4, FAM86B1, LAYN, CLEC4M, PRSS54, GADD45GIP1,
RPL34, ARHGEF19, POGLUT2, C16orf86, SP4, RPS17P2, RP11-298A10.1, ATP5PD, ZCCHC7, FAU, KRTCAP2, DNAJC5B, PMS1, SLC25A46, TAS2R4, XXBAC-BCX105D18.9, EEF1GP8, AMOT, YTHDC1, AC004824.1, AC004824.2, AL596220.1, PPT2-EGFL8, RLF, RPL5P15,
APOC1, AC010677.5, CACNA2D3, AP000361.2, CFL1P1, PLEKHH2, SMIM13, MTRNR2L12, PHC1P1, RPL22L1, GFI1B, TMSB10P2, COL14A1, AC009362.2, ADAM28, RPL41P2, RPL5P9, RPS10P20, ADGRV1, RPS23, RPL5P14, UQCC3, NUP42, DELEC1, ACTG1P21,
GOLGA6L4, FIGN, ZNF711, DNAAF8, CMC1, SCIMP, RILPL2, AC055733.1, SLC34A2, TMEM204, AC009060.2, WNT5B, HINFP, RPL24P4, RP11-95P9.1, RPS2P24, SPRY4, RP11-572F4.1, STX10, TCF24, LLPH, RPL5P34, RP11-106J23.1, DDX59, POTEH
